Gene set: PMC2808051__F6
Species: Homo sapiens
Database: Harmonizome dataset PFOCR Pathway Figure Associations 2024
Description: Mammalian target of rapamycin (mTOR) activation pathway (Pathway Figure Optical Character Recognition, )
Study: PMC2808051
Link: https://pfocr.wikipathways.org/figures/PMC2808051__F6.html
Set type: pathway
Association: protein-pathway associations extracted from figures in published literature
Measurement: association by literature curation

Genes (8):
- EEF2K (eukaryotic elongation factor 2 kinase)
- RHEB (Ras homolog, mTORC1 binding)
- EEF2 (eukaryotic translation elongation factor 2)
- PTEN (phosphatase and tensin homolog)
- GSK3B (glycogen synthase kinase 3 beta)
- EIF4B (eukaryotic translation initiation factor 4B)
- C2 (complement C2)
- MTOR (mechanistic target of rapamycin kinase)
